translation at presynapse
Sus scrofa, Gene Ontology annotations

Translation that occurs at the presynapse.

Identifier: GO:0140236
Parent terms: is a translation at synapse
Aspect: biological process
Evidence codes: IEA electronic annotation

Genes annotated directly (1):
- RPL22 (ribosomal protein L22): involved in, IEA
